Set: LINC00944
Species: Homo sapiens
Database: Enrichr library lncHUB lncRNA Co-Expression
Set type: genes whose expression correlates most with the named gene across public RNA-seq samples
Resource: https://amp.pharm.mssm.edu/lnchub/

Genes (100):
- PDCD1 (programmed cell death 1)
- LAG3 (lymphocyte activating 3)
- ETV7 (ETS variant transcription factor 7)
- IRF1 (interferon regulatory factor 1)
- ARHGAP25 (Rho GTPase activating protein 25)
- IL21R (interleukin 21 receptor)
- HLA-F (major histocompatibility complex, class I, F)
- CD68 (CD68 molecule)
- IKBIP (IKBKB interacting protein)
- DPP9 (dipeptidyl peptidase 9)
- SP140 (SP140 nuclear body protein)
- NFKB2 (nuclear factor kappa B subunit 2)
- GZMH (granzyme H)
- CXCR6 (C-X-C motif chemokine receptor 6)
- IGFLR1 (IGF like family receptor 1)
- SP140L (SP140 like nuclear body protein)
- HLA-DRB1 (major histocompatibility complex, class II, DR beta 1)
- RELB (RELB proto-oncogene, NF-kB subunit)
- SLAMF8 (SLAM family member 8)
- SHCBP1 (SHC binding and spindle associated 1)
- HLA-DPB1 (major histocompatibility complex, class II, DP beta 1)
- FASLG (Fas ligand)
- PSMB8 (proteasome 20S subunit beta 8)
- CCL5 (C-C motif chemokine ligand 5)
- GNGT2 (G protein subunit gamma transducin 2)
- WIPF1 (WAS/WASL interacting protein family member 1)
- NKG7 (natural killer cell granule protein 7)
- RHEBL1 (RHEB like 1)
- BTN3A1 (butyrophilin subfamily 3 member A1)
- RHOG (ras homolog family member G)
- TAPBP (TAP binding protein)
- CORO1A (coronin 1A)
- ABI3 (ABI family member 3)
- LGALS1 (galectin 1)
- LAP3 (leucine aminopeptidase 3)
- IL15RA (interleukin 15 receptor subunit alpha)
- ATOX1 (antioxidant 1 copper chaperone)
- PSME2 (proteasome activator subunit 2)
- CALHM6 (calcium homeostasis modulator family member 6)
- PYHIN1 (pyrin and HIN domain family member 1)
- APOL2 (apolipoprotein L2)
- MAP4K1 (mitogen-activated protein kinase kinase kinase kinase 1)
- CD72 (CD72 molecule)
- PPP1R18 (protein phosphatase 1 regulatory subunit 18)
- TYMP (thymidine phosphorylase)
- CRTAM (cytotoxic and regulatory T cell molecule)
- PRF1 (perforin 1)
- BTN3A2 (butyrophilin subfamily 3 member A2)
- AIM2 (absent in melanoma 2)
- LPXN (leupaxin)
- IFI16 (interferon gamma inducible protein 16)
- C1QA (complement C1q A chain)
- PSMB9 (proteasome 20S subunit beta 9)
- EMP3 (epithelial membrane protein 3 (MAM blood group))
- ARPC1B (actin related protein 2/3 complex subunit 1B)
- IFI35 (interferon induced protein 35)
- C1QB (complement C1q B chain)
- SH3BGRL3 (SH3 domain binding glutamate rich protein like 3)
- APOBEC3D (apolipoprotein B mRNA editing enzyme catalytic subunit 3D)
- APOL3 (apolipoprotein L3)
- HCST (hematopoietic cell signal transducer)
- HLA-DMA (major histocompatibility complex, class II, DM alpha)
- LTA (lymphotoxin alpha)
- CCR5 (C-C motif chemokine receptor 5)
- APOBEC3H (apolipoprotein B mRNA editing enzyme catalytic subunit 3H)
- CARD16 (caspase recruitment domain family member 16)
- CD74 (CD74 molecule)
- GPR84 (G protein-coupled receptor 84)
- GZMK (granzyme K)
- TRAF1 (TNF receptor associated factor 1)
- TIGIT (T cell immunoreceptor with Ig and ITIM domains)
- BTN2A2 (butyrophilin subfamily 2 member A2)
- SIRPG (signal regulatory protein gamma)
- EBI3 (Epstein-Barr virus induced 3)
- PSMB10 (proteasome 20S subunit beta 10)
- CD80 (CD80 molecule)
- TNFRSF9 (TNF receptor superfamily member 9)
- CAVIN3 (caveolae associated protein 3)
- NFKBIE (NFKB inhibitor epsilon)
- APOBEC3G (apolipoprotein B mRNA editing enzyme catalytic subunit 3G)
- MAP3K14 (mitogen-activated protein kinase kinase kinase 14)
- CD40 (CD40 molecule)
- IFNG (interferon gamma)
- TIPE2 (TNF alpha induced protein 8 like 2)
- GZMA (granzyme A)
- TRIM21 (tripartite motif containing 21)
- HSD3B7 (hydroxy-delta-5-steroid dehydrogenase, 3 beta- and steroid delta-isomerase 7)
- BCL2A1 (BCL2 related protein A1)
- CXCR3 (C-X-C motif chemokine receptor 3)
- TICAM2 (TIR domain containing adaptor molecule 2)
- TAP1 (transporter 1, ATP binding cassette subfamily B member)
- VAMP5 (vesicle associated membrane protein 5)
- TAP2 (transporter 2, ATP binding cassette subfamily B member)
- IL32 (interleukin 32)
- CD86 (CD86 molecule)
- NMI (N-myc and STAT interactor)
- CD70 (CD70 molecule)
- GBP1 (guanylate binding protein 1)
- IL12RB1 (interleukin 12 receptor subunit beta 1)
- NECAP2 (NECAP endocytosis associated 2)
